Organism: Drosophila melanogaster
Source: Gene Ontology annotations
Aspect: molecular function
Evidence codes: IBA biological aspect of ancestor; IEA electronic annotation; IKR key residues; TAS traceable author statement

Genes annotated directly (3):
- CG5880 (uncharacterized protein): enables, IEA; IBA
- rasp (rasp): enables, TAS; IBA
- Zdhhc8 (Zinc finger DHHC-type containing 8): enables, IEA; IBA

Genes annotated directly: enables, IEA (19):
CG10344, CG4483, CG5196, CG17198, CG17075, CG17195, CG17196, CG18810, CG8314, Patsas, Dnz1, app, CG17197, CG1407, CG4956, CG13029, Hip14, CG17287, CG4676

Shown not to apply (1):
- GABPI (beta4GalNAcTB pilot): enables, IKR PMID:21598021

Further genes annotated to more specific terms (7):
CG42566 whd Spt-I Ykt6 CPT2 CG12863 lace

GO term: palmitoyltransferase activity
Catalysis of the transfer of a palmitoyl (CH3-[CH2]14-CO-) group to an acceptor molecule.
Identifier: GO:0016409
Parent terms: is a acyltransferase activity, transferring groups other than amino-acyl groups
Child terms with annotated genes: O-palmitoyltransferase activity (2); C-palmitoyltransferase activity (2); protein-cysteine S-palmitoyltransferase activity (25)
